mitochondrial DNA deletion syndrome with progressive myopathy
Homo sapiens, GenCC gene-disease validity submissions

Identifier: MONDO:0014062

Genes (1):
- DNA2 (DNA replication helicase/nuclease 2): moderate (autosomal dominant, Ambry Genetics); strong (autosomal dominant, Labcorp Genetics (formerly Invitae)) PMID:19165339 PMID:23352259; supportive (autosomal dominant, Orphanet) PMID:23352259; strong (autosomal dominant, PanelApp Australia) PMID:23352259 PMID:25635128
